Organism: Homo sapiens
Source: GenCC gene-disease validity submissions

Genes (1):
- HCN4 (hyperpolarization activated cyclic nucleotide gated potassium channel 4): strong (autosomal dominant, Ambry Genetics); definitive (autosomal dominant, ClinGen) PMID:12750403 PMID:15123648; strong (autosomal dominant, Genomics England PanelApp); strong (autosomal dominant, Labcorp Genetics (formerly Invitae)) PMID:8750801 PMID:12750403

Disease: sick sinus syndrome 2, autosomal dominant
Identifier: MONDO:0008102
